Phenotype: abnormal lung morphology
Species: Mus musculus
Database: Mouse Genome Informatics, Mammalian Phenotype annotations of single-gene genotypes
Description: any structural anomaly of the paired lobed visceral organs of respiration in the pulmonary cavity of the thorax where aeration of the blood normally occurs
Identifier: MP:0001175
Parent terms: is a abnormal respiratory system morphology
Child terms with annotated genes: abnormal lung development (147); absent lungs (11); abnormal lung interstitium morphology (28); abnormal pulmonary elastic fiber morphology (17); pulmonary edema (38); abnormal lung vasculature morphology (83); abnormal respiratory conducting tube morphology (77); abnormal surfactant composition (10); lung cyst (8); abnormal lung size (188); pulmonary fibrosis (41); abnormal lung epithelium morphology (105); increased lung tumor incidence (102); abnormal left lung morphology (34); abnormal right lung morphology (58); decreased lung tumor incidence (6); abnormal lung position or orientation (72); pulmonary necrosis (7); pale lung (6); abnormal pulmonary alveolar system morphology (288); abnormal lung lobe morphology (35); pulmonary hyaline membrane formation (2); abnormal pulmonary collagen fibril morphology (1); abnormal lung adenoma incidence (33); abnormal lung glycogen level (4); abnormal susceptibility to pulmonary hyaline membrane formation (2); pulmonary parenchymal consolidation (1); abnormal lung cholesterol level (8)
Further genes annotated only to more specific terms: 613

Genes whose perturbation gives this phenotype (175):
- Krt1: Krt1<em1(IMPC)Ccpcz>/Krt1<em1(IMPC)Ccpcz>
- Btbd18: Btbd18<em1(IMPC)Ccpcz>/Btbd18<em1(IMPC)Ccpcz>
- Pkdcc (protein kinase domain containing, cytoplasmic): Pkdcc<tm1.1Mask>/Pkdcc<tm1.1Mask> PMID:19465597
- Nos3: Nos3<tm1Unc>/Nos3<tm1Unc> PMID:15016731
- Cavin1: Cavin1<tm1Pfp>/Cavin1<tm1Pfp> PMID:24303100
- Gyg1: Gyg1<tm1a(KOMP)Wtsi>/Gyg1<tm1a(KOMP)Wtsi> PMID:33219378
- Tnf: Tnf<tm1Ljo>/Tnf<tm1Ljo> PMID:12496444
- Mgp: Mgp<tm1Kry>/Mgp<tm1Kry> PMID:21765215
- Anks6: Anks6<tm1b(KOMP)Wtsi>/Anks6<tm1b(KOMP)Wtsi>
- Esr2: Esr2<tm1Unc>/Esr2<tm1Unc> PMID:12740446
- Adk: Adk<em1(IMPC)Ccpcz>/Adk<+>
- Slc23a3: Slc23a3<em1(IMPC)Tcp>/Slc23a3<em1(IMPC)Tcp>
- Meak7: Meak7<em3(IMPC)Tcp>/Meak7<em3(IMPC)Tcp>
- Gata4: Gata4<tm1.2Wtp>/Gata4<+> PMID:17069789
- Lpcat1: Lpcat1<Gt(BC0405)Wtsi>/Lpcat1<Gt(BC0405)Wtsi> PMID:20407208
- Atf2: Atf2<tm1Sis>/Atf2<tm1Sis> PMID:10364225
- Hprt1: Hprt1<tm1(CUX1)Anep>/Hprt1<+> PMID:17018605
- Errfi1: Errfi1<tm1.1Jwj>/Errfi1<tm1.1Jwj> PMID:19710174
- Crhr1: Crhr1<tm1Klee>/Crhr1<tm1Klee> PMID:9655498
- Osr1: Osr1<tm1Jian>/Osr1<tm1Jian> PMID:16223478
- Raly: Raly<em2(IMPC)Tcp>/Raly<em2(IMPC)Tcp>
- Thbd: Thbd<tm1Wlr>/Thbd<tm2Rdr> PMID:11557684; Thbd<tm1Wlr>/Thbd<tm1Wlr> PMID:11557684
- Dbnl: Dbnl<tm1Jwnd>/Dbnl<tm1Jwnd> PMID:16601697
- Trps1: Trps1<tm1Ymur>/Trps1<tm1Ymur> PMID:17997399
- Xdh: Xdh<em1(IMPC)Mbp>/Xdh<+>
- Gys1: Gys1<tm1a(EUCOMM)Wtsi>/Gys1<tm1a(EUCOMM)Wtsi> PMID:33219378
- Ltb: Ltb<tm1Kpf>/Ltb<tm1Kpf> PMID:9256477
- Prdm16: Prdm16<csp1>/Prdm16<csp1> PMID:20007998
- Pdgfa: Pdgfa<tm1Cbet>/Pdgfa<tm1Cbet> PMID:8681381
- Sumo1: Sumo1<tm1.1(KOMP)Vlcg>/Sumo1<tm1.1(KOMP)Vlcg>
- Fras1: Fras1<tm1Chpk>/Fras1<tm1Chpk> PMID:15623520
- Cox4i2: Cox4i2<tm1Hutt>/Cox4i2<tm1Hutt> PMID:22730437
- Otub1: Otub1<tm1b(EUCOMM)Hmgu>/Otub1<+>
- Tnfsf11: Tnfsf11<tm1Ywc>/Tnfsf11<tm1Ywc> PMID:22836362
- Celsr1: Celsr1<Crsh>/Celsr1<Crsh> PMID:20223754
- Ncf1: Ncf1<tm1Hbd>/Ncf1<tm1Hbd> PMID:11733538; Ncf1<em1(IMPC)Mbp>/Ncf1<em1(IMPC)Mbp>
- Tgfb1: Tgfb1<tm1N>/Tgfb1<tm1N> PMID:17353357; Tgfb1<tm1Jmu>/Tgfb1<tm1Jmu> PMID:17353357
- Vangl2 (VANGL planar cell polarity 2): Vangl2<Lp>/Vangl2<Lp> PMID:20223754
- Fstl1: Fstl1<tm1.1Ning>/Fstl1<tm1.1Ning> PMID:21482757
- Kcnab3: Kcnab3<tm1.1(KOMP)Vlcg>/Kcnab3<tm1.1(KOMP)Vlcg>
- Klhl6: Klhl6<em1(IMPC)Ccpcz>/Klhl6<em1(IMPC)Ccpcz>
- Foxf1: Foxf1<tm1Rhc>/Foxf1<+> PMID:11437453
- b2b251Clo: b2b251Clo/b2b251Clo
- Lmnb1 (lamin B1): Lmnb1<Gt(XA130)Byg>/Lmnb1<Gt(XA130)Byg> PMID:15232008
- Mpz: Mpz<em1(IMPC)Tcp>/Mpz<em1(IMPC)Tcp>
- Abcb11: Abcb11<tm1b(EUCOMM)Hmgu>/Abcb11<+>
- Klf2: Klf2<tm1Ling>/Klf2<tm1Ling> PMID:9859212
- Ifng (interferon gamma): Ifng<tm1.1(KOMP)Vlcg>/Ifng<+>
- Frem2: Frem2<my-F11>/Frem2<my-F11> PMID:16087869
- Copa: Copa<tm1.1Shum>/Copa<+> PMID:32198142
- Lama5 (laminin, alpha 5): Lama5<Gt1Jhm>/Lama5<Gt1Jhm> PMID:16365040
- 1700067K01Rik: 1700067K01Rik<tm2a(KOMP)Wtsi>/1700067K01Rik<tm2a(KOMP)Wtsi>
- Nox4: Nox4<tm1Kkr>/Nox4<tm1Kkr> PMID:21391892
- Cav1: Cav1<tm1Mls>/Cav1<tm1Mls> PMID:18849439
- Thoc6: Thoc6<em5(IMPC)Tcp>/Thoc6<+>
- Hgsnat: Hgsnat<em4(IMPC)Tcp>/Hgsnat<em4(IMPC)Tcp>
- Meis1: Meis1<tm1Ngc>/Meis1<tm1Ngc> PMID:14713950
- Fbln5: Fbln5<tm1Eno>/Fbln5<tm1Eno> PMID:11805834; Fbln5<tm1Krc>/Fbln5<tm1Krc> PMID:11805835
- Plg: Plg<tm1Jld>/Plg<tm1Jld> PMID:7705657; Plg<tm1Jld>/Plg<tm1Jld> PMID:8929539
- Igf1: Igf1<tm1Arge>/Igf1<tm1Arge> PMID:12591604; Igf1<tm2.1Nros>/Igf1<tm2.1Nros> PMID:20382057
- Ptpn6 (protein tyrosine phosphatase, non-receptor type 6): Ptpn6<me>/Ptpn6<me> PMID:1184950; Ptpn6<me>/Ptpn6<me> PMID:664185
- Clrn1: Clrn1<tm1.1(KOMP)Vlcg>/Clrn1<tm1.1(KOMP)Vlcg>
- Bid: Bid<tm1Sjk>/Bid<tm1Sjk> PMID:12754217
- Bloc1s6: Bloc1s6<pa>/Bloc1s6<pa> PMID:10193444
- Pdpn: Pdpn<tm1Mcws>/Pdpn<tm1Mcws> PMID:12654292
- Cftr: Cftr<tm1Hgu>/Cftr<tm1Hgu> PMID:7540910
- Vamp4: Vamp4<em1(IMPC)Ccpcz>/Vamp4<em1(IMPC)Ccpcz>
- Glce: Glce<tm1Jpli>/Glce<tm1Jpli> PMID:12788935
- Inpp5d: Inpp5d<tm1Rkh>/Inpp5d<tm1Rkh> PMID:9620849
- Carm1: Carm1<tm1Mtb>/Carm1<tm1Mtb> PMID:12756295
- Sftpd: Sftpd<tm1Haw>/Sftpd<tm1Haw> PMID:9751757; Sftpd<tm1Jhf>/Sftpd<tm1Jhf> PMID:10801980
- Pdcd6ip: Pdcd6ip<em1(IMPC)Mbp>/Pdcd6ip<em1(IMPC)Mbp>
- Kl: Kl<kl>/Kl<kl> PMID:10615062
- Twist2: Twist2<tm1.1(KOMP)Vlcg>/Twist2<+>
- Tns3 (tensin 3): Tns3<Gt(XK294)Byg>/Tns3<Gt(XK294)Byg> PMID:15733665
- Kdm6b: Kdm6b<tm1Aki>/Kdm6b<tm1Aki> PMID:20729857
- Nr3c1: Nr3c1<tm1Ljm>/Nr3c1<tm1Ljm> PMID:12165507; Nr3c1<tm1Gsc>/Nr3c1<tm1Gsc> PMID:14578211
- Cox20: Cox20<em1(IMPC)Tcp>/Cox20<+>
- Chchd7: Chchd7<em3(IMPC)Tcp>/Chchd7<em3(IMPC)Tcp>
- Clstn3: Clstn3<tm1b(EUCOMM)Hmgu>/Clstn3<tm1b(EUCOMM)Hmgu>
- Id1: Id1<tm1Zhu>/Id1<tm1Zhu> PMID:17717145
- Atp2a1 (ATPase, Ca++ transporting, cardiac muscle, fast twitch 1): Atp2a1<tm1Dhm>/Atp2a1<tm1Dhm> PMID:12556521
- Mir155: Mir155<tm1Brd>/Mir155<tm1Brd> PMID:17463290
- Npc1: Npc1<m1N>/Npc1<m1N> PMID:23843985
- Pecam1: Pecam1<tm1Mak>/Pecam1<tm1Mak> PMID:16377626
- Crh: Crh<tm1Maj>/Crh<tm1Maj> PMID:7830793
- Chd2: Chd2<Gt(RRBO46)Byg>/Chd2<+> PMID:16810678
- Tmem116: Tmem116<tm1b(EUCOMM)Hmgu>/Tmem116<tm1b(EUCOMM)Hmgu>
- Robo1: Robo1<tm1Phr>/Robo1<tm1Phr> PMID:11734623
- Lrrtm2: Lrrtm2<em1(IMPC)Mbp>/Lrrtm2<em1(IMPC)Mbp>
- Mycn: Mycn<tm1Jrt>/Mycn<tm1Jrt> PMID:1577267
- Adgrf5: Adgrf5<tm1.2Jpbs>/Adgrf5<tm1.2Jpbs> PMID:23590306
- Cux1: Cux1<tm1Mbu>/Cux1<tm1Mbu> PMID:11544187
- Lrrc56: Lrrc56<em1(IMPC)Tcp>/Lrrc56<em1(IMPC)Tcp>
- Adm2: Adm2<em1Zhan>/Adm2<em1Zhan> PMID:29980671
- Acan: Acan<cmd>/Acan<cmd> PMID:2682579
- Sftpc: Sftpc<tm1Swg>/Sftpc<tm1Swg> PMID:12519727
- Dram1: Dram1<tm1.1(KOMP)Vlcg>/Dram1<tm1.1(KOMP)Vlcg>
- Igf2r: Igf2r<tm1Wag>/Igf2r<+> PMID:7984240; Igf2r<tm1Wag>/Igf2r<tm1Wag> PMID:7984240
- Ltbp4: Ltbp4<Gt(U3Cre)1Vmel>/Ltbp4<Gt(U3Cre)1Vmel> PMID:25713297; Ltbp4<Gt(E301B04)Wrst>/Ltbp4<Gt(E301B04)Wrst> PMID:25713297
- Fzd3: Fzd3<tm1Nat>/Fzd3<tm1Nat> PMID:12351730
- Impact: Impact<em1(IMPC)Ccpcz>/Impact<em1(IMPC)Ccpcz>
- Nr1h2: Nr1h2<tm1.1Gstr>/Nr1h2<tm1.1Gstr> PMID:27335465
- Wfdc2: Wfdc2<em1Fcw>/Wfdc2<em1Fcw> PMID:31780266; Wfdc2<tm1.1Ohbo>/Wfdc2<tm1.1Ohbo> PMID:31562139
- Adam17: Adam17<tm1Imx>/Adam17<tm1Imx> PMID:11254358
- b2b997Clo: b2b997Clo/b2b997Clo
- Fgf9: Fgf9<Eks>/Fgf9<Eks> PMID:12140681
- Igh: Igh<tm1(PAX5)Mbu>/Igh<tm1(PAX5)Mbu> PMID:16968900; Igh<tm1(PAX5)Mbu>/Igh<+> PMID:16968900
- Nkx2-1: Nkx2-1<tm2Rdl>/Nkx2-1<tm2Rdl> PMID:21345181; Nkx2-1<tm3Rdl>/Nkx2-1<tm3Rdl> PMID:21345181; Nkx2-1<tm1Jaw>/Nkx2-1<tm1Jaw> PMID:21345181
- Nubp1: Nubp1<m1Nisw>/Nubp1<m1Nisw> PMID:23028652
- Wnt7b: Wnt7b<tm1Eem>/Wnt7b<tm1Eem> PMID:12361974
- Mfap4: Mfap4<tm1Ascr>/Mfap4<tm1Ascr> PMID:26033354
- Setd7: Setd7<tm1.1Ital>/Setd7<tm1.1Ital> PMID:27292644
- Dennd1b: Dennd1b<tm1.2Achn>/Dennd1b<tm1.2Achn> PMID:26774822
- Adnp2: Adnp2<em3(IMPC)Tcp>/Adnp2<em3(IMPC)Tcp>
- Zfp275: Zfp275<tm1.1(NCOM)Mfgc>/Y
- Nhsl1: Nhsl1<tm1.1(KOMP)Vlcg>/Nhsl1<tm1.1(KOMP)Vlcg>
- Lrrc8a: Lrrc8a<tm1.1(KOMP)Vlcg>/Lrrc8a<+>
- Dkc1 (dyskeratosis congenita 1, dyskerin): Dkc1<tm1Ppp>/Dkc1<+> PMID:12522253
- Eprs1: Eprs1<tm1b(EUCOMM)Hmgu>/Eprs1<+>
- Serpine1: Serpine1<tm1Mlg>/Serpine1<tm1Mlg> PMID:8550840
- Nog (noggin): Nog<tm1Amc>/Nog<tm1Amc> PMID:12781691
- Nfib: Nfib<tm1Hsch>/Nfib<tm1Hsch> PMID:11850179; Nfib<tm1Rmg>/Nfib<tm1Rmg> PMID:15632069
- Bcas1: Bcas1<em1(IMPC)Tcp>/Bcas1<em1(IMPC)Tcp>
- Tmem100: Tmem100<tm1e.1(KOMP)Wtsi>/Tmem100<+>
- Dhcr7: Dhcr7<tm1Gst>/Dhcr7<tm1Gst> PMID:11560960; Dhcr7<tm1Gst>/Dhcr7<tm1Gst> PMID:15005800
- Tyro3: Tyro3<em1(IMPC)Ccpcz>/Tyro3<em1(IMPC)Ccpcz>
- Dnal1: Dnal1<tm1.1(KOMP)Vlcg>/Dnal1<+>
- Trim9: Trim9<em1(IMPC)Ccpcz>/Trim9<em1(IMPC)Ccpcz>
- Cav2: Cav2<tm1Mls>/Cav2<tm1Mls> PMID:11884617
- Flvcr2: Flvcr2<tm1a(EUCOMM)Hmgu>/Flvcr2<tm1a(EUCOMM)Hmgu>
- Abcg1: Abcg1<tm1Dgen>/Abcg1<tm1Dgen> PMID:16054053; Abcg1<tm1Dgen>/Abcg1<tm1Dgen> PMID:18322240
- Spta1: Spta1<sph-ha>/Spta1<sph-ha> PMID:8355480
- Ift27 (intraflagellar transport 27): Ift27<tm1b(EUCOMM)Hmgu>/Ift27<tm1b(EUCOMM)Hmgu> PMID:25446516
- Col3a1: Col3a1<tm1Jae>/Col3a1<tm1Jae> PMID:9050868
- Fbn1: Fbn1<Tsk>/Fbn1<+> PMID:176891; Fbn1<Tsk>/Fbn1<+> PMID:6971670; Fbn1<tm1Lper>/Fbn1<+> PMID:21152435
- Or1e21: Or1e21<em1(IMPC)Mbp>/Or1e21<em1(IMPC)Mbp>
- Golga2: Golga2<tm1(KOMP)Vlcg>/Golga2<tm1(KOMP)Vlcg> PMID:29128360
- Rel (Rel proto-oncogene, NFKB subunit): Rel<tm1Brv>/Rel<tm1Brv> PMID:9529314
- Plod3: Plod3<tm2.1Rmyl>/Plod3<tm2.1Rmyl> PMID:16467571
- Shh: Shh<tm1Chg>/Shh<tm1Chg> PMID:8837770
- Crb3: Crb3<tm1.2Bmar>/Crb3<tm1.2Bmar> PMID:24164893
- Socs2: Socs2<tm1Wehi>/Socs2<tm1Wehi> PMID:10890450
- Col27a1: Col27a1<tm1.2Rpbh>/Col27a1<tm1.2Rpbh> PMID:22206015
- Dppa4: Dppa4<tm1.1Hjf>/Dppa4<tm1.1Hjf> PMID:19332562
- Syk: Syk<tm1Tyb>/Syk<tm1Tyb> PMID:22186994
- Thbs1: Thbs1<tm1Hyn>/Thbs1<tm1Hyn> PMID:9657149; Thbs1<tm1.1(KOMP)Vlcg>/Thbs1<tm1.1(KOMP)Vlcg>
- Parp6: Parp6<em1Msco>/Parp6<em1Msco> PMID:34067418
- Mmp14: Mmp14<tm1Ktry>/Mmp14<tm1Ktry> PMID:15572153
- Ift140: Ift140<cauli>/Ift140<cauli> PMID:24009529
- Lhx4: Lhx4<tm1Ssp>/Lhx4<tm1Ssp> PMID:7913017
- Akap12: Akap12<tm1Ihg>/Akap12<tm1Ihg> PMID:18593908
- Hhip: Hhip<tm1Amc>/Hhip<tm1Amc> PMID:12569124
- Mmachc (methylmalonic aciduria cblC type, with homocystinuria): Mmachc<tm1.1(NCOM)Mfgc>/Mmachc<+>
- Epha3: Epha3<tm1Abn>/Epha3<tm1Abn> PMID:17046737
- Dync1li1: Dync1li1<em1(IMPC)Tcp>/Dync1li1<+>
- Rspo2: Rspo2<tm1Suda>/Rspo2<tm1Suda> PMID:19233133
- Fgfr2: Fgfr2<tm2.3Dsn>/Fgfr2<+> PMID:11274405; Fgfr2<tm4Lni>/Fgfr2<tm4Lni> PMID:15316116
- Clec1b: Clec1b<tm1.2Arte>/Clec1b<tm1.2Arte> PMID:22186994
- Cldn18: Cldn18<tm1.1(KOMP)Vlcg>/Cldn18<tm1.1(KOMP)Vlcg>
- Slc29a3: Slc29a3<em1(IMPC)Mbp>/Slc29a3<em1(IMPC)Mbp>
- Pthlh: Pthlh<tm1Hmk>/Pthlh<tm1Hmk> PMID:15162506
- Npc2: Npc2<tm1Plob>/Npc2<tm1Plob> PMID:23843985
- Hook3: Hook3<tm1b(NCOM)Mfgc>/Hook3<tm1b(NCOM)Mfgc>
- Relb: Relb<Tg(H2-K1/GH1)106Bri>/Relb<Tg(H2-K1/GH1)106Bri> PMID:1443055
- Top3b: Top3b<tm1Jcw>/Top3b<tm1Jcw> PMID:11331780
- Csf2: Csf2<tm1Ard>/Csf2<tm1Ard> PMID:8202532; Csf2<tm1Mlg>/Csf2<tm1Mlg> PMID:8171324
- Mus81: Mus81<tm1Esse>/Mus81<+> PMID:25255451; Mus81<tm1Esse>/Mus81<tm1Esse> PMID:25255451
- Cebpa: Cebpa<tm1Gjd>/Cebpa<tm1Gjd> PMID:7652557
- Lipa: Lipa<tm1Hodu>/Lipa<tm1Hodu> PMID:11290820
- Ptpn22 (protein tyrosine phosphatase, non-receptor type 22 (lymphoid)): Ptpn22<tm1.1Draw>/Ptpn22<tm1.1Draw> PMID:23619366
- Ptger4: Ptger4<tm1Bhk>/Ptger4<tm1Bhk> PMID:9363893
- Fbxw15: Fbxw15<em1(IMPC)Ccpcz>/Fbxw15<em1(IMPC)Ccpcz>
- Abca1: Abca1<tm1Jdm>/Abca1<tm1Jdm> PMID:10760292; Abca1<tm1Jdm>/Abca1<+> PMID:10760292
- Itgb6: Itgb6<tm1Des>/Itgb6<tm1Des> PMID:8666675
